Organism: Rattus norvegicus
Source: miEAA, GO Annotations indirect mature

microRNAs (7):
- rno-miR-146b-5p
- rno-miR-206-3p
- rno-miR-200a-3p
- rno-miR-135a-5p
- rno-miR-433-3p
- rno-miR-101a-3p
- rno-miR-146a-5p

microRNA set: glandular epithelial cell differentiation (GO:0002067)
